Spina bifida
Homo sapiens, Enrichr library Rare Diseases GeneRIF ARCHS4 Predictions

Set type: genes associated with a disease
Resource: https://www.ncbi.nlm.nih.gov/gene/about-generif

Genes (200):
MST1, DPYS, TRIM28, HDGF, SLC39A1, PYCR1, F2, UROC1, CYP4A11, WDR5, PRRC2A, SAA4, OTC, HPN, CARM1, GLYCTK, SERPIND1, THOP1, SERPINC1, DAG1, NECTIN2, SLC39A14, HNRNPUL1, ASL, GJB1,
TRAF7, SLC25A47, LRRC59, PAH, SMPD4, CYP2C9, MTND4P20, ADH1A, UGT2B4, IPO4, LMNB2, AKR1C4, CYP2D6, MAT1A, HPR, NACC1, HGFAC, ANGPTL3, F11, GANAB, UPF1, MCM5, SLC1A5, EIF3B, SLC22A1,
PRKCSH, VARS1, CHERP, PSMD3, HSD17B6, NR1I2, APOC3, TF, HP, CERS2, CAD, P4HB, SORD, ILF3, PTBP1, C8B, NELFB, SEPHS2, EIF3C, HPX, UGT2B7, GCN1, LONP1, HIRA, MYBBP1A,
APOA5, JPT2, AGXT, FTCD, C4BPA, NOP9, EPHB4, SPINDOC, RP4-608O15.3, LSR, ACSM5, CFHR5, ATAD3A, CYP8B1, UGT1A4, UGT2B10, SLC2A2, SLCO1B1, CYP2A6, MBL2, PCYT2, TDO2, EIF4G1, DHCR7, SERPINA4,
E2F1, HPD, DAZAP1, ERF, PROC, LMNB1, DDX54, APOC4-APOC2, SLC39A7, KIFC1, AHCY, CBS, GATAD2A, TKT, INCENP, AMBP, KNG1, ALB, APH1A, HAO2, STRN4, SLC38A3, F12, MOGS, ABCB4,
CYP2E1, CFHR2, HCFC1, C2, DHX37, LRP5, FGA, HAO1, APOH, C8A, C9, ABCG8, ORM1, PES1, ITIH4, MYBL2, HNRNPL, ITIH3, AKT1S1, PCK2, CLUH, SLC22A7, AFM, TRAP1, SLC4A2,
RCC2, FGL1, C6, INHBC, C3P1, HNRNPAB, ATXN2L, SMG5, VTN, SLC25A10, ISOC2, F9, SHMT1, EEF2, CPB2, PRODH2, ARG1, PC, PRPF19, SMARCD1, PLG, POLD1, F13B, APOC1, ORM2,
BAG6, SSRP1, FGB, MCM2, KHSRP, ASGR2, ADH6, EPHX1, MCM4, TAT, U2AF2, PDIA4, ITIH1, SERPINF2, TCF3, AP3D1, CYP2C8, BAAT, FGFR4, POR, TTLL12, GYS2, ALDH4A1, SHMT2, F7
